Organism: Mus musculus
Source: miEAA, GO Annotations indirect mature

microRNAs (13):
- mmu-miR-7073-3p
- mmu-miR-690
- mmu-miR-466q
- mmu-miR-335-3p
- mmu-miR-544-5p
- mmu-miR-466f-3p
- mmu-miR-669c-3p
- mmu-miR-6365
- mmu-miR-7b-5p
- mmu-miR-3073a-3p
- mmu-miR-340-5p
- mmu-miR-467f
- mmu-miR-34b-5p

microRNA set: acetylcholine receptor regulator activity (GO:0030548)
